Organism: Drosophila melanogaster
Source: Gene Ontology annotations
Aspect: biological process
Evidence codes: TAS traceable author statement

Genes annotated directly (1):
- Fdh (Formaldehyde dehydrogenase): involved in, TAS PMID:8197167

GO term: octanol metabolic process
The chemical reactions and pathways involving octanol, the 8-carbon alcohol with the formula C8H17OH.
Identifier: GO:0006070
Synonyms: octanol metabolism
Parent terms: is a primary alcohol metabolic process; is a fatty alcohol metabolic process
